Gene list: microtubule cytoskeleton
Species: Homo sapiens
Database: Harmonizome dataset COMPARTMENTS Curated Protein Localization Evidence Scores
Description: The part of the cytoskeleton (the internal framework of a cell) composed of microtubules and associated proteins. (Gene Ontology, GO_0015630)
Set type: cellular component
Association: protein-cellular component associations by integrating evidence from manual literature curation
Measurement: association by literature curation

Genes (864):
CIMAP1D, KIF2C, BRCA1, BRCA2, KIF24, KIF23, PLK1, PLK3, PLK2, PLK4, PDE4DIP, LATS2, LATS1, MAD1L1, TTLL5, TTLL6, HEPACAM2, KIF2A, DYNC2H1, RPGR, GEN1, FAM110C, DNAH3, MAP2K2, MTCL1,
TUBG1, TUBG2, CEP57, CEP55, EVI5, TERF1, RASSF1, CHD3, CHD4, ZFYVE26, TPX2, SGO1, CSNK1D, HAUS5, HAUS2, HAUS3, HAUS1, CEP19, FBXO5, RITA1, CCDC85B, PIBF1, POC5, SIRT2, CC2D2A,
OFD1, CCT8, CCT2, CCT3, HAUS4, HAUS7, HAUS6, MTA1, PPP2R3C, CEP97, TMEM214, CCT6A, CTDP1, KIF20B, KIF20A, BUB1B, SNPH, HASPIN, KATNA1, KNSTRN, BIRC6, BIRC5, HAUS8, CCT7, CEP70,
C10orf90, ENKD1, CCNF, CDC25B, KIF18A, RAB28, SASS6, CDC27, PPP1R12A, CEP95, ZFYVE19, SCLT1, DNAH1, DNAH7, DNAH8, CKAP2L, CIB1, RCC2, DLG1, CEP72, CEP78, PAFAH1B1, STARD9, CSPP1, USP33,
PIN4, CCDC28B, GSK3B, RADIL, CEP170, CIAO1, PARP4, REEP2, TSKS, FES, RP2, CDC14A, TPR, PSRC1, SRPRB, MASTL, LCK, FAM161A, ECPAS, NUMA1, IQCB1, BLOC1S2, DNAH2, CPAP, CENPF,
CENPE, CENPV, DCLRE1B, CEP41, CEP44, TRAF5, SCTR, DCAF12, WRN, KLHL21, KLHL22, POLB, PRC1, KIF14, KIF15, KIF11, PSEN2, PSEN1, MKS1, CLASP2, CLASP1, PRPF19, SPAG5, CCT4, KIZ,
PLEKHA7, BCL10, FBXW11, PPP2R1A, SSNA1, MC1R, DDX11L8, LRRCC1, TUBB2A, TUBB2B, TOPBP1, C2CD3, KIAA0586, CEP131, CEP135, CHEK1, BRSK2, TBL1XR1, CCDC92, MAD2L1BP, BBS4, BBS7, MAK, NPHP4, RAB11FIP3,
CLIP1, TBL1X, DRC4, CUL7, CUL3, ANXA11, PTP4A1, MIB1, CDK1, CDK2, PPP2CA, HID1, TBC1D31, CEP164, CNP, RTTN, PEA15, CEP85L, CAPN6, SEPTIN12, GRAMD2B, TUBGCP2, TUBGCP3, TUBGCP4, TUBGCP5,
TUBGCP6, KIF13A, NIN, TBC1D30, SLC25A5, WDR62, DDX11, SMC3, ARL8B, ARL8A, IQGAP1, IQGAP2, TUBA4A, TBC1D7, DYNLRB1, PKHD1, SPATC1, UNC119, CCHCR1, CEP89, CEP83, CEP85, CEP162, CCT5, CCNB2,
CCNB1, TCHP, SPACA9, CEP295, CEP290, TNKS, PKP4, LYST, MZT1, CROCC, KATNB1, ANKRD26, CHAMP1, SNORA29, CEP68, DYNC1H1, ATXN7, UMOD, CTNNB1, SNX4, TUBB6, LRPPRC, MACF1, CEP152, CEP20,
CDC42, CFAP20, SLC16A1, NCOR1, ALS2, TUBB4B, NME7, SPICE1, CCDC61, CEP63, SACK1D, CETN1, CDK5RAP2, WRAP73, CEP104, TCP11L1, SELENOS, CDC16, CLTC, ESPL1, GNAI2, GNAI3, GNAI1, IFT20, AUNIP,
CCDC14, CCDC15, CETN2, CETN3, AKAP9, NPM1, NEK1, SERP1, USP20, JTB, RACGAP1, MAPRE1, SEPTIN9, ECT2, DTL, DNM2, DNM1L, PLEKHG6, IFT140, NDRG1, NTRK1, TRIM63, CEP76, CLTCL1, DYNLT3,
CEP350, TUBB, HDAC3, NDE1, HDAC6, MAP3K11, DNAH17, KRIT1, ARL3, KIFC3, RAD51D, ROCK2, DCTN4, DCTN6, DCTN1, DCTN3, DCTN2, ARL6, MPLKIP, CEP250, ARL2, CAMSAP1, B9D2, RIF1, DCXR,
NSUN2, SSX2IP, ATAT1, DYNC1LI1, NUP62, DYNC1LI2, PKD2, CEP43, TUBA1A, SBDS, SPAST, CLIC4, RGS14, SDCCAG8, ODF2L, MZT2A, MZT2B, DHX9, GTSE1, CEP120, CEP128, APC, TUBA1B, DCTN5, PINX1,
MAD2L1P1, CNTLN, CIAO2B, PCM1, TRIM55, TRIM54, PARD3, OBSL1, CEP192, CBX3, RMDN3, ODF2, MTUS1, ALMS1, NEDD9, KIAA0753, NEDD1, SKI, GEM, CCDC77, CHMP1A, DST, CEP112, CBX1, ERCC2,
PTPN23, MAP4, HOOK2, MAP6, TBCCD1, STIL, TMEM67, AHI1, TPGS1, CYP2A6, ARL2BP, CDCA8, MAD2L2, B9D1, TTC19, CKAP2, CKAP5, BCL2L1, MEFV, SLAIN2, DYNLL2, DYNLL1, MAD2L1, KNTC1, NDEL1,
XRCC2, PRKAR2B, AURKC, MAP10, CCDC78, AURKA, CLMP, PLA2G3, AURKB, MMS19, CCSAP, DLGAP5, NEK2, CALM1, CALM3, CALM2, RAP1GAP2, ZW10, ACTR1A, PCNT, ARFGEF2, DYNC1I1, DYNC1I2, PCNA, CCP110,
MAP1S, SKA1, CCDC8, KIF4A, SKA3, SKA2, MPHOSPH9, ACTR1B, HSPB1, GAS2L3, NEK7, POC1A, RAB6C, RAB8B, MAEA, MARK4, RPGRIP1L, ARHGEF2, SPDL1, INCENP, CSNK1A1, LRRC45, POC1B, CNTROB, TUBA1C,
HYLS1, DISC1, PRKAR2A, PRKACB, NEK6, RAB8A, NUP85, FBF1, PRKACA, RNF19A, DRAM2, SPMIP6, MAP7D1, MAPT, KIF5B, MAPKAPK2, MAP1A, HSPA6, TTK, EML1, KLK6, EML2, GSDMC, THAP6, APEX1,
IFT88, WAPL, PSMB7, BBOF1, RGCC, AK5, KPTN, BICDL1, MCM2, PAX2, ATRIP, TSEN2, CDC45, MDH1, MAP7D3, F11R, AKT1, ESRRA, ALDOB, SLC1A4, STAU1, TBCE, CASP8, NIT2, DNALI1,
SPTAN1, PRKCI, ID2, FNTA, PPP1R42, CRHBP, ZBTB18, KLC2, ID3, APC2, DYNC2I2, WDR35, TSPYL2, ZNF415, DYNLT1, CDC7, RILPL2, RILPL1, STK24, POLR2C, MAP2, HOXC8, MARK1, BRSK1, IFT43,
RANBP9, CAPRIN2, DCX, COP1, CLIP2, MEAF6, STK26, RAB11FIP5, CDC6, FEZ1, NFE2L2, RELL1, KIFAP3, SEPTIN7, MAPRE2, TAF1A, MAPRE3, DYNLRB2, KEAP1, NUAK1, ZNF274, CCNA1, FBXL7, MAP7, MCM3,
ODAD1, MYCBP, SNORA25, MAP1B, OR2A4, DNAI2, DPF2, XRCC4, TNKS2, RUSC1, BBS2, TUBE1, CDC42EP4, CDC42EP2, NUP107, NDRG2, AATF, KIF18B, SYTL4, RP1, DGCR8, HSPA1B, KIF2B, HSPA1A, BPTF,
TTBK2, TFAP2A, NUDCD2, KIF9, NUDT21, RAB3IP, YIF1A, NHERF1, PCGF5, TTLL8, MKKS, TUBD1, FNIP2, POLR1F, POLR3H, HOOK3, INPP5B, VPS37A, PMS2, CDC20, ZMYND10, PXN, KRT18, CDK16, TTC8,
ELL2, ZNF263, PPP4R2, HARBI1, DZIP1, TLN1, TCEA2, FLOT1, ABCA2, APPBP2, EXOC7, CENPU, SPAG1, RBM39, CTAG2, EYA2, IFT57, RABGAP1, SMAD4, KIF1B, MID1IP1, LAS1L, UXT, GTF2F2, UBQLN4,
PXK, AAAS, AXIN2, CPLANE2, TOPORS, SPAG6, TEX35, ARPC4, TBCB, ARHGEF10, TBCA, OGT, DDHD2, KIF3B, PCIF1, SNAP29, KIF3A, DIAPH1, TBCC, FLII, NCAPG, PHF8, RIC8B, NCAPH, MID2,
MID1, TBCD, CYLD, FGF13, BCAS3, SHMT2, HSCB, TNFAIP3, CIMAP3, UBR4, TACC3, TACC1, MAPK1, PSMA1, GAPDH, MAPK3, DZIP1L, CHURC1, POLR3E, PKN2, KARS1, EVC, SRA1, SARM1, NINL,
FKBP4, COA8, AXIN1, EMD, TUBA8, KIF26A, DNAH12, BBS5, DNAH10, KIF13B, KIF26B, DNAH11, PBXIP1, KIF1C, MAP1LC3B2, IFT46, DNAL4, KIF5C, KIF5A, IFT38, DNAH9, CEP57L1, GPR142, DNAH5, IFT54,
SHROOM1, DYNLT2, SHROOM2, SHROOM3, TUBA4B, KIF4B, DVL1, REEP4, GABARAPL3, NICN1, IFT81, KIF1A, KIF12, LRRC49, KIF17, NAV1, LZTS2, CEP170B, SPRY2, IFT52, STMN1, TUBAL3, REEP3, GABARAPL1, INVS,
RASSF3, JAKMIP1, KIF21A, RP1L1, INO80, STIM1, WDR47, ZNF207, TTLL1, PTPN20, TPGS2, KIF22, KIF27, RASSF5, KIF7, KIF6, IFT74, DYNC2LI1, DNM3, DNM1, STAU2, KIF25, TTLL9, TEKT4, TEKT3,
TEKT2, TEKT5, ASB14, FSD1, TUBB1, EML5, EML4, EML6, TEKT1, SNTB2, MTUS2, KIF16B, KIF3C, RMDN2, HOOK1, RMDN1, KATNAL2, KATNAL1, EHHADH, IFT172, EML3, SPAG17, KIFC1, GABARAP, MAP1LC3B,
MAP1LC3C, KIFC2, KIF21B, DNAH6, DNAI1, MAP1LC3A, NUDC, IFT80, KLC4, TUBA3E, TPPP3, TUBA3D, TUBA3C, DNAH14, KLC3, FIGN, ASPM, DNHD1, SLC8A3, IRS1, MAPK14, TRPV4, SSX2B, IFT27, CTTN,
MAST2, TPPP, FMN2, NUBP2, NME1, PROCR, USP2, MLPH, SPECC1L, MYH9, SLF1, STRBP, CCSER2, HSPH1, SS18, APP, DYNLT4, TTC28, IFT56, MYO5A, MAP7D2, DNM1P46, NEIL2, IFT22, RANBP10,
PKNOX2, IGBP1, SPEF2, VPS41, RPS6KA2, ATM, MYH10, NUSAP1, RB1, SPIN1, SPAG16, MARCKS, RANBP1, CRYAB, KNCN, YWHAE, LRP8, E4F1, MAP9, EZR, TSSK2, VAPA, MAP6D1, TADA3, ACTR10,
RPS6KA1, YEATS2, MYCBP2, TXNDC9, KAT2A, SSX2, PRKCZ, CAMK2B, IFT25, CBY1, NDN, IFT122, MAP2K5, MFN2
